Disease: retinitis pigmentosa 36
Species: Homo sapiens
Database: Alliance of Genome Resources disease annotations
Description: A retinitis pigmentosa that has material basis in mutation in the PRCD gene on chromosome 17q25.
Identifier: DOID:0110405
Synonyms: PRCD-RELATED DISORDERS; RP36
Parent terms: is a retinitis pigmentosa
Evidence codes: IAGP association of genotype and phenotype

Associated genes (1):
- PRCD (photoreceptor disc component): implicated, IAGP
